Organism: Sus scrofa
Source: Gene Ontology annotations
Aspect: cellular component
Further genes annotated only to more specific terms: 4220
Evidence codes: ISS sequence or structural similarity

Genes annotated directly (1):
- WNK1 (WNK lysine deficient protein kinase 1): is active in, ISS

GO term: intracellular membraneless organelle
Organized structure of distinctive morphology and function, not bounded by a lipid bilayer membrane and occurring within the cell. Includes ribosomes, the cytoskeleton and chromosomes.
Identifier: GO:0043232
Synonyms: intracellular non-membrane-bounded organelle; intracellular non-membrane-enclosed organelle
Parent terms: is a membraneless organelle; is a intracellular organelle
Child terms with annotated genes: kinetochore (116); chromosome (1090); nucleolus (680); lipid droplet (77); centriole (145); aster (9); spindle (312); ribosome (347); cytoskeleton (1804); chromocenter (9); nuclear body (590); proteasome storage granule (2); ribonucleoprotein granule (504); mitochondrial nucleoid (36); contractile muscle fiber (170); deuterosome (5); postsynaptic specialization, intracellular component (6); dynein axonemal particle (14); cytoplasmic lattice (2)
